Set: pericentriolar material (GO:0000242)
Species: Caenorhabditis elegans
Database: WormEnrichr library Coexpression Predicted GO Cellular Component 2018
Set type: genes predicted for the term from their co-expression with genes already linked to it

Genes (36):
- abi-1 (SH3 domain-containing protein)
- ani-1 (Anillin-like protein 1)
- aph-1 (Gamma-secretase subunit aph-1)
- cdc-7 (non-specific serine/threonine protein kinase)
- ced-9 (Apoptosis regulator ced-9)
- cyk-4 (Rac GTPase-activating protein 1)
- drsh-1 (Ribonuclease 3)
- dscc-1 (Sister chromatid cohesion protein DCC1)
- fsn-1 (F-box/SPRY domain-containing protein 1)
- gld-3 (Defective in germ line development protein 3)
- glp-1 (glp-1/Notch intracellular domain)
- gphr-1 (Golgi pH regulator)
- hcp-4 (HoloCentric chromosome binding Protein)
- icp-1 (Inner centromere protein ARK-binding domain-containing protein)
- klp-19 (Kinesin-like protein klp-19)
- lin-54 (CRC domain-containing protein;Protein lin-54)
- mes-4 (Histone-lysine N-methyltransferase mes-4)
- mex-1 (C3H1-type domain-containing protein)
- mex-5 (Zinc finger protein mex-5)
- mre-11 (Double-strand break repair protein mre-11)
- nop-1 (Pseudocleavage protein nop-1)
- oma-2 (CCCH-type zinc finger protein oma-2)
- orc-1 (Origin recognition complex subunit 1)
- pig-1 (Maternal embryonic leucine zipper kinase)
- plk-1 (Serine/threonine-protein kinase plk-1)
- pqn-59 (Prion-like (glutamine/asparagine-rich) domain bearing protein pqn-59)
- puf-5 (Pumilio domain-containing protein 5)
- rcor-1 (REST corepressor rcor-1)
- scc-1 (Sister chromatid cohesion protein 1)
- ssup-72 (RNA polymerase II subunit A C-terminal domain phosphatase ssup-72)
- swd-2.2 (WD_REPEATS_REGION domain-containing protein)
- unc-59 (Septin)
- wago-1 (Argonaute protein wago-1)
- wdr-5.3 (WD repeat-containing protein wdr-5.3)
- wee-1.3 (Membrane-associated tyrosine- and threonine-specific cdc2-inhibitory kinase wee-1.3)
- ztf-8 (C2H2-type domain-containing protein)
